# Nucleocytoplasmic transport

Organism: Rattus norvegicus
Source: miEAA, KEGG mature

microRNAs (1):
rno-miR-199a-5p
